# heart rudiment formation

Organism: Danio rerio
Source: Gene Ontology annotations
Aspect: biological process
Evidence codes: IGI genetic interaction; IMP mutant phenotype

The developmental process pertaining to the initial formation of the heart rudiment.

Genes annotated directly (2):
- grk3 (G protein-coupled receptor kinase 3): acts upstream of or within, IGI with ZFIN:ZDB-GENO-010411-9, ZFIN:ZDB-MRPHLNO-090730-1 PMID:25555130
- s1pr2 (sphingosine-1-phosphate receptor 2): acts upstream of or within, IGI with ZFIN:ZDB-GENO-010411-9, ZFIN:ZDB-MRPHLNO-090730-1 PMID:25555130; IMP PMID:25555130

Further genes annotated to more specific terms (5):
- pdgfra (platelet-derived growth factor receptor, alpha polypeptide)
- fn1a (fibronectin 1a)
- spns2 (SPNS lysolipid transporter 2, sphingosine-1-phosphate)
- ednrab (endothelin receptor type Ab)
- vegfaa (vascular endothelial growth factor Aa)

Identifier: GO:0003315
Synonyms: heart cone formation
Parent terms: is a anatomical structure formation involved in morphogenesis; part of heart rudiment morphogenesis
Child terms with annotated genes: cardioblast cell midline fusion (1); cardioblast migration to the midline involved in heart rudiment formation (5)
